Organism: Homo sapiens
Source: miEAA, miRTarBase mature

microRNAs (3):
hsa-miR-155-5p, hsa-miR-181a-5p, hsa-miR-30c-5p

microRNA set: KCTD3
